# atrial natriuretic peptide signaling pathway

Organism: Rattus norvegicus
Source: Rat Genome Database Pathway Ontology annotations
Evidence codes: IDA direct assay; IMP mutant phenotype; ISO sequence orthology; ISS sequence or structural similarity

Atrial natriuretic peptide hormone pathway plays important roles in the regulation of body fluid volume and blood pressure.

Genes annotated directly (2):
- Corin (corin, serine peptidase): ISO PMID:17485366
- Nppa (natriuretic peptide A): IDA PMID:12608696; IMP PMID:16010968; ISS PMID:15758553

Identifier: PW:0000471
Parent terms: is a natriuretic peptide signaling pathway
